# Cornelia de Lange syndrome

Organism: Homo sapiens
Source: Enrichr library Jensen DISEASES
Set type: genes associated with a disease
Resource: http://diseases.jensenlab.org/

Genes (21):
BHLHA9, CTCF, ESCO2, GGT6, HDAC8, MAU2, MED30, NAALADL2, NIPBL, PAPPA, PDS5A, RAD21, SMC1A, SMC3, SMC5, SMTNL2, SNCA, TAF6, TAFA2, TRPS1, ZHX1
